primary spermatocyte growth (GO:0007285)
Drosophila melanogaster, FlyEnrichr library GO Biological Process GeneRIF Predicted zscore

Set type: genes predicted for the term from their co-expression with genes already linked to it

Genes (53):
achi, ana1, Atf-2, Atg16, aurA, betaTub85D, Camp, Cep135, CG10298, cnn, Cp110, DCAF12, Ddx1, Duba, Erk7, exu, Hen1, HtrA2, Kebab, Klp59D, Klp67A, knon, MCPH1, mei-S332, mil,
Miro, Mlf, ms(3)K81, Mst77F, mtsh, neb, nesd, Ntf-2r, Pen, Pkd2, Prosalpha4T1, Prx4, rept, Rhau, SAK, Sas-6, Snup, spag, Strip, tant, tilB, tra2, Ube3a, Ubi-p63E, vis,
Vps8, Wee1, YME1L
